Organism: Schizosaccharomyces pombe
Source: PomBase single-locus phenotype annotations

Genes whose perturbation gives this phenotype (24):
- pfd5 (prefoldin subunit 5): pfd5delta (deletion, cell growth assay) PMID:11683500
- pmt1 (DNA methyltransferase): pmt1delta (deletion, cell growth assay) PMID:7862522
- omt2 (4-alpha-hydroxytetrahydrobiopterin dehydratase): omt2delta (deletion, cell growth assay) PMID:12786945
- apc14 (anaphase-promoting complex subunit Apc14): apc14delta (deletion, cell growth assay) PMID:12786945
- spo5 (meiotic RNA-binding protein 1): spo5-F341A (amino_acid_mutation, Not assayed or wild type, cell growth assay) PMID:16896214; spo5-N (partial_amino_acid_deletion, Not assayed or wild type, cell growth assay) PMID:16896214; spo5-F341A,F427A (amino_acid_mutation, Not assayed or wild type, cell growth assay) PMID:16896214; 1 more
- gda1 (guanosine diphosphatase): gda1delta (deletion, cell growth assay) PMID:14612233
- sck1 (serine/threonine protein kinase S6K family Sck1): sck1delta (deletion, cell growth assay) PMID:7498728; sck1delta (deletion, cell growth assay) PMID:11180454
- pka1 (cAMP-dependent protein kinase catalytic subunit Pka1): pka1delta (deletion, cell growth assay) PMID:11180454; pka1-T356A (amino_acid_mutation, Not assayed or wild type, microscopy) PMID:15611161; pka1-T356E (amino_acid_mutation, Not assayed or wild type, microscopy) PMID:15611161
- gpa2 (heterotrimeric G protein alpha-2 subunit Gpa2): gpa2delta (deletion, cell growth assay) PMID:11180454
- ntp1 (alpha,alpha-trehalase Ntp1): ntp1delta (deletion, cell growth assay) PMID:9495778
- zfs1 (zinc finger protein): zfs1delta (deletion, cell growth assay) PMID:8534915
- csk1 (cyclin-dependent kinase-activating kinase Csk1): csk1delta (deletion, cell growth assay) PMID:8467814
- hht3 (histone H3 h3.3): hht3delta (deletion, microscopy) PMID:32152323
- stp1 (protein tyrosine phosphatase Stp1): stp1delta (deletion, cell growth assay) PMID:7961734
- efc25 (Ras guanine nucleotide exchange factor efc25): efc25delta (deletion, microscopy) PMID:9256078
- cyr1 (adenylate cyclase): cyr1delta (deletion, cell growth assay) PMID:11180454
- gaf1 (DNA-binding transcription factor, nutrient sensing, zf-GATA-type Gaf1): gaf1-ZF:ura4 (disruption, cell growth assay) PMID:9714831
- rlp1 (RecA family ATPase Rlp1): rlp1delta (deletion, cell growth assay) PMID:15336631
- omt3 (ncRNA): omt3delta (deletion, cell growth assay) PMID:12786945
- cdc42 (Rho family GTPase Cdc42): cdc42-mCherrySW-ritC (fusion_or_chimera, Not assayed or wild type, microscopy) PMID:25837586
- pac2 (cAMP-independent regulatory protein Pac2): pac2delta (deletion, cell growth assay) PMID:8536311
- tpp1 (trehalose-6-phosphate phosphatase Tpp1): tpp1delta (deletion, cell growth assay) PMID:11004189
- bgs1 (primary septum and spore wall linear 1,3-beta-glucan synthase catalytic subunit Bgs1): bgs1delta (deletion, microscopy) PMID:10545452
- cdc13 (G2/M B-type cyclin Cdc13): cdc13delta (deletion, cell growth assay) PMID:2665944

Phenotype: normal spore germination
A cellular process phenotype in which spore germination is normal (i.e. indistinguishable from wild type).
Identifier: FYPO:0000579
Parent terms: is a normal cellular process
